# HOXB6 (homeobox B6)

Organism: Homo sapiens
Source: ChEA3, ARCHS4 co-expression library
Content: the 300 genes whose expression follows the factor's most closely across public RNA-seq samples

Co-expressed genes (300):
HOXB8, HOXB3, HOXB9, HOXB5, HOXB4, HOXB7, HOXC4, HOXA5, ZNF703, HOXA3, HOXD10, ACTN4, FOXD1, HOXB2, HOXA11, HOXD9, PAX2, HOXC6, ZNF503, HOXA10, FOXC1, AKT1S1, HOXD11, FOXF1, FOXL1,
HOXA6, MGAT4B, HOXD13, TOR4A, ZNF598, IRAK1, LMNB2, U2AF2, SLC4A2, IRS4, CAPN15, ZNF768, PLCD3, SCAF1, PKN3, MYO1C, INF2, LRRC59, PRRC2A, SLC1A5, HOXA9, MAZ, NCOR2, TRNP1, IGFBP6,
RHBDF1, KDELR1, CEP170B, ATAD3A, BCAR1, HNRNPUL1, ARHGAP23, HOXD4, LRP5, SF3A2, EPHA2, HCFC1, FGFRL1, RAI1, AGRN, HOXC5, SCRIB, CDH24, PRR12, MST1R, RNF40, GIPC1, NTSR1, GNA11, PLXNB2,
EIF4G1, MYH14, SYDE1, CDC42EP1, CSNK1E, HOXA4, MTA1, ANKRD52, CREB3L1, ZDHHC8, CLUH, EPS8L2, MYBBP1A, ATN1, NCLN, IQGAP3, TNRC18, NIBAN2, SERINC2, BMP4, FBXL19, TMEM54, TAOK2, DDX11, ERF,
HDLBP, HNRNPAB, HNRNPL, LZTS2, ARHGDIA, KRTAP2-3, TAF15, FKBP10, SSRP1, VIM, SRCAP, SLC25A10, VARS1, HOXD3, LGALS1, SAMD11, CDC42BPB, SAMD4B, EIF5A, PLCB3, MARCHF4, TRIM28, H2AX, PHLDA2, RRBP1,
HOXA13, DVL1, MAST2, PXDN, CIZ1, PTMS, HOXC10, MNX1, SMAD3, SCARF2, GANAB, PRKCSH, CD151, CHERP, GCN1, AP3D1, PYGB, INTS1, PAK4, NOC2L, MYOF, WNT16, CCND1, UBA1, PES1,
KDM5C, DDX54, ITPR3, B3GNT3, NSMF, RPS2, NACC1, UBE2M, EEF2, PSMD3, CAVIN1, TRIP6, ITGB1, CAPN2, INO80E, SMAD6, UBE2S, MROH6, INCENP, HOXC11, EPS8L3, STRN4, LGALS4, B4GALNT3, KIRREL1,
GTF3C1, SETD1A, CKAP4, SH3GL1, NR2F6, SDF4, AXIN2, RHOC, KDELR3, KIF7, SH3BP4, NT5E, DAZAP1, MARVELD1, CDKN2A, RECQL4, MISP, LASP1, ZNF629, ZBTB45P2, NR2F2, CANT1, SZRD1, FBRSL1, UACA,
CNOT3, LAMB1, ANKRD11, PRPF8, REPIN1, IPO7, CAPNS1, SENP3, GOLGA2P7, NHERF2, HAND1, CEP55, SMC1A, LRRC17, NHSL3, RAI14, MLEC, PXN, YBX1, CDK16, RCN1, WIZ, PTPN23, CENPB, LRFN4,
CAVIN3, FAM120A, BAIAP2L1, PKM, EPHB4, SUPT6H, PRPF19, FOXM1, COL13A1, PVR, ILF3, ZNF282, DUS1L, ACIN1, BAG6, SLC7A1, PCNX3, IRF2BP1, RANGAP1, IHH, NAA10, RBM42, ZNF664, TRAF7, BCL9L,
TMEM259, TIMP1, PLOD3, SLC9A3, LSR, DHX37, HDGF, EHD2, ST14, SHC1, MDC1, SNRPA, FOSL1, SMTN, SYMPK, FBL, LAMA5, KRT20, CAPN5, CALU, CAD, KPNB1, TICRR, ITPRID2, P3H3,
NELFB, SRRT, SACK1H, EPN1, KMT2D, PPP5C, MRGPRF, KLF5, CPSF1, ABL1, UBALD1, COL6A1, SMG5, EIF3A, MRPL12, NT5DC2, SEC61A1, MXRA8, RAC3, ICMT, TBX3, SIX1, VEGFC, EFEMP2, TELO2
